Organism: Homo sapiens
Source: miEAA, miRTarBase mature

microRNAs (8):
hsa-miR-3130-3p hsa-miR-4257 hsa-miR-7151-5p hsa-miR-130b-5p hsa-miR-3942-3p hsa-miR-4753-3p hsa-miR-4793-3p hsa-miR-6847-5p

microRNA set: EBF4
